Organism: Macaca mulatta
Source: Gene Ontology annotations
Aspect: biological process
Evidence codes: IBA biological aspect of ancestor; IEA electronic annotation

Genes annotated directly: involved in, IBA; IEA (4):
APH1A, APH1B, PSEN1, PSEN2

Genes annotated directly: involved in, IEA (5):
ABCA7 PSENEN APOA1 BACE1 NCSTN

GO term: amyloid-beta formation
The generation of amyloid-beta by cleavage of the amyloid precursor protein (APP).
Identifier: GO:0034205
Synonyms: beta-amyloid formation; beta-amyloid polypeptide formation from amyloid precursor protein; beta-amyloid polypeptide formation from APP
Parent terms: is a amyloid precursor protein catabolic process; is a amyloid-beta metabolic process
